Organism: Mus musculus
Source: Alliance of Genome Resources disease annotations
Evidence codes: IEA electronic annotation

Associated genes (1):
- Irak4 (interleukin-1 receptor-associated kinase 4): implicated via orthology, IEA based on IRAK4 (Hsa)

Disease: maxillary sinusitis
A sinusitis which involves infection of maxillary sinuses that causes pain or pressure over the cheeks just below the eyes, tooth ache, and headache.
Identifier: DOID:2051
Parent terms: is a sinusitis
